PRKACB (protein kinase cAMP-activated catalytic subunit beta)
Homo sapiens, KEA3, Cheng.PPI library

Content: binding partners compiled by Cheng and colleagues

Interacting proteins (18):
- ACVR1B (activin A receptor type 1B)
- ARFGAP1 (ARF GTPase activating protein 1)
- CBFB (core-binding factor subunit beta)
- CSNK2A1 (casein kinase 2 alpha 1)
- FLNA (filamin A)
- GPKOW (G-patch domain and KOW motifs)
- HDAC3 (histone deacetylase 3)
- NGFR (nerve growth factor receptor)
- PITX2 (paired like homeodomain 2)
- PKIA (cAMP-dependent protein kinase inhibitor alpha)
- PKIB (cAMP-dependent protein kinase inhibitor beta)
- PRKAR1A (protein kinase cAMP-dependent type I regulatory subunit alpha)
- RCAN1 (regulator of calcineurin 1)
- RPL27A (ribosomal protein L27a)
- RPS6 (ribosomal protein S6)
- RYR2 (ryanodine receptor 2)
- TNP1 (transition protein 1)
- TNP2 (transition protein 2)
